Cortical Collecting Duct Intercalated Cell Type A (id:135)
Homo sapiens, Enrichr library HuBMAP ASCT plus B augmented w RNAseq Coexpression

Set type: marker genes of a cell type
Resource: https://hubmapconsortium.github.io/ccf-asct-reporter/

Genes (99):
- ADAMTSL3 (ADAMTS like 3)
- AGBL4 (AGBL carboxypeptidase 4)
- AGO3 (argonaute RISC catalytic component 3)
- AK9 (adenylate kinase 9)
- APOL4 (apolipoprotein L4)
- AQP2 (aquaporin 2)
- AQP6 (aquaporin 6)
- ASB3 (ankyrin repeat and SOCS box containing 3)
- ASPA (aspartoacylase)
- ATXN3 (ataxin 3)
- BAZ2B (bromodomain adjacent to zinc finger domain 2B)
- BSND (barttin CLCNK type accessory subunit beta)
- CA1 (carbonic anhydrase 1)
- CACNB4 (calcium voltage-gated channel auxiliary subunit beta 4)
- CCDC125 (coiled-coil domain containing 125)
- CCDC180 (coiled-coil domain containing 180)
- CCDC30 (coiled-coil domain containing 30)
- CFAP221 (cilia and flagella associated protein 221)
- CFAP54 (cilia and flagella associated protein 54)
- CFAP69 (cilia and flagella associated protein 69)
- CFAP70 (cilia and flagella associated protein 70)
- CLN5 (CLN5 lysosomal BMP synthase)
- COL28A1 (collagen type XXVIII alpha 1 chain)
- CUBN (cubilin)
- DNAH7 (dynein axonemal heavy chain 7)
- EFHC1 (EF-hand domain containing 1)
- EPB41L4A (erythrocyte membrane protein band 4.1 like 4A)
- EPB42 (erythrocyte membrane protein band 4.2)
- ESRRG (estrogen related receptor gamma)
- FAM221A (family with sequence similarity 221 member A)
- FAM228B (family with sequence similarity 228 member B)
- FAXDC2 (fatty acid hydroxylase domain containing 2)
- FBXL20 (F-box and leucine rich repeat protein 20)
- FGF13 (fibroblast growth factor 13)
- GABPB2 (GA binding protein transcription factor subunit beta 2)
- GYPA (glycophorin A (MNS blood group))
- GYPB (glycophorin B (MNS blood group))
- HBB (hemoglobin subunit beta)
- HNRNPA1P54 (heterogeneous nuclear ribonucleoprotein A1 pseudogene 54)
- HYCC2 (hyccin PI4KA lipid kinase complex subunit 2)
- IL5RA (interleukin 5 receptor subunit alpha)
- INTU (inturned planar cell polarity protein)
- KANSL1L (KAT8 regulatory NSL complex subunit 1 like)
- KIAA1328 (KIAA1328)
- KIF6 (kinesin family member 6)
- KIT (KIT proto-oncogene, receptor tyrosine kinase)
- KPNA5 (karyopherin subunit alpha 5)
- LRIG2 (leucine rich repeats and immunoglobulin like domains 2)
- LRRC74B (leucine rich repeat containing 74B)
- MDM4 (MDM4 regulator of p53)
- MIPOL1 (mirror-image polydactyly 1)
- MROH7 (maestro heat like repeat family member 7)
- MS4A2 (membrane spanning 4-domains A2)
- MTURN (maturin, neural progenitor differentiation regulator homolog)
- N4BP2L2 (NEDD4 binding protein 2 like 2)
- NEK5 (NIMA related kinase 5)
- ODF2L (outer dense fiber of sperm tails 2 like)
- ORC4 (origin recognition complex subunit 4)
- RPAP2 (RNA polymerase II associated protein 2)
- RPS6KA5 (ribosomal protein S6 kinase A5)
- SCN11A (sodium voltage-gated channel alpha subunit 11)
- SLC12A1 (solute carrier family 12 member 1)
- SLC15A2 (solute carrier family 15 member 2)
- SLC22A6 (solute carrier family 22 member 6)
- SLC22A8 (solute carrier family 22 member 8)
- SLC26A7 (solute carrier family 26 member 7)
- SLC36A2 (solute carrier family 36 member 2)
- SLC4A1 (solute carrier family 4 member 1 (Diego blood group))
- SLC9A4 (solute carrier family 9 member A4)
- SOX6 (SRY-box transcription factor 6)
- SPEF2 (sperm flagellar and cilia associated 2)
- ST8SIA1 (ST8 alpha-N-acetyl-neuraminide alpha-2,8-sialyltransferase 1)
- STK33 (serine/threonine kinase 33)
- TAL1 (TAL bHLH transcription factor 1, erythroid differentiation factor)
- TFDP2 (transcription factor Dp-2)
- TMEM212 (transmembrane protein 212)
- TMEM213 (transmembrane protein 213)
- UBN2 (ubinuclein 2)
- UMOD (uromodulin)
- WDPCP (WD repeat containing planar cell polarity effector)
- YIPF4 (Yip1 domain family member 4)
- ZBTB37 (zinc finger and BTB domain containing 37)
- ZBTB8B (zinc finger and BTB domain containing 8B)
- ZC3H6 (zinc finger CCCH-type containing 6)
- ZDHHC15 (zDHHC palmitoyltransferase 15)
- ZFP14 (ZFP14 zinc finger protein)
- ZNF26 (zinc finger protein 26)
- ZNF333 (zinc finger protein 333)
- ZNF37BP (zinc finger protein 37B, pseudogene)
- ZNF382 (zinc finger protein 382)
- ZNF383 (zinc finger protein 383)
- ZNF397 (zinc finger protein 397)
- ZNF431 (zinc finger protein 431)
- ZNF445 (zinc finger protein 445)
- ZNF471 (zinc finger protein 471)
- ZNF493 (zinc finger protein 493)
- ZNF506 (zinc finger protein 506)
- ZNF793 (zinc finger protein 793)
- ZSCAN30 (zinc finger and SCAN domain containing 30)
